Organism: Gallus gallus
Source: Gene Ontology annotations
Aspect: molecular function
Evidence codes: IBA biological aspect of ancestor; IEA electronic annotation

Genes annotated directly (3):
- ST3GAL9 (ST3 beta-galactoside alpha-2,3-sialyltransferase 9): enables, IBA
- ST3GAL4 (ST3 beta-galactoside alpha-2,3-sialyltransferase 4): enables, IEA; IBA
- ST3GAL2 (ST3 beta-galactoside alpha-2,3-sialyltransferase 2): enables, IEA

GO term: beta-D-galactosyl-(1->3)-N-acetyl-beta-D-galactosaminide alpha-2,3- sialyltransferase activity
Catalysis of the reaction: beta-D-galactosyl-(1->3)-N-acetyl-beta-D-galactosaminyl derivative + CMP-N-acetyl-beta-neuraminate = N-acetyl-alpha-neuraminyl-(2->3)-beta-D-galactosyl-(1->3)-N-acetyl-beta-D-galactosaminyl derivative + CMP + H+.
Identifier: GO:0047288
Synonyms: monosialoganglioside sialyltransferase
Parent terms: is a sialyltransferase activity
